# galanin

Organism: Homo sapiens
Source: Harmonizome dataset GeneRIF Biological Term Annotations
Set type: biological term
Association: gene-biological term associations from literature-supported statements describing functions of genes
Measurement: association by literature curation

Genes (11):
GALP, NFKB1, GALR2, CHAT, IL6, GAL, SPX, GALR3, GALR1, SST, APP
